# normal protein localization to chromatin at snRNA gene

Organism: Schizosaccharomyces pombe
Source: PomBase single-locus phenotype annotations

A cell phenotype observed in the vegetative growth phase of the life cycle in which the localization of a protein to chromatin at small nuclear RNA (snRNA) genes is normal (i.e. indistinguishable from wild type).

Genes whose perturbation gives this phenotype (1):
- clr4 (histone lysine H3-K9 methyltransferase (Suv39) Clr4): clr4delta (deletion, Chromatin immunoprecipitation experiment) PMID:21151114

Identifier: FYPO:0005085
Synonyms: normal protein localisation to chromatin at snRNA gene; normal protein localization to chromatin at snRNA gene during vegetative growth
Parent terms: is a normal protein localization to chromatin during vegetative growth
